Halalkalibacterium halodurans C-125: curated Gene Ontology annotations
Source: UniProt-GOA
Evidence codes: EXP inferred from experiment; IDA direct assay; IPI physical interaction; ISS sequence or structural similarity; NAS non-traceable author statement

cell surface (cellular component, GO:0009986)
- comGC (Competence protein ComGC): located in, ISS

cytoplasm (cellular component, GO:0005737)
- nadB (L-aspartate oxidase): located in, ISS
- dnaN (Beta sliding clamp): located in, ISS
- abfA (Intracellular exo-alpha-(1->5)-L-arabinofuranosidase): located in, ISS

extracellular region (cellular component, GO:0005576)
- BH0236 (Glucan endo-1,3-beta-D-glucosidase): located in, ISS

pilus (cellular component, GO:0009289)
- comGC: located in, ISS

plasma membrane (cellular component, GO:0005886)
- comGC: located in, ISS
- thiY (Formylaminopyrimidine-binding protein): located in, NAS PMID:20873853

L-arabinose catabolic process (biological process, GO:0019572)
- araD (L-ribulose-5-phosphate 4-epimerase): involved in, ISS

L-threonine metabolic process (biological process, GO:0006566)
- ilvA (L-threonine dehydratase biosynthetic IlvA): involved in, ISS

cell redox homeostasis (biological process, GO:0045454)
- BH2759 (Bacilliredoxin BH2759): involved in, ISS
- BH1716 (Bacilliredoxin BH1716): involved in, ISS

glycerol metabolic process (biological process, GO:0006071)
- glpK (Glycerol kinase): involved in, ISS

maintenance of CRISPR repeat elements (biological process, GO:0043571)
- BH0337 (pre-crRNA processing endonuclease): involved in, IDA PMID:22841292

polysaccharide catabolic process (biological process, GO:0000272)
- BH0236: involved in, IDA PMID:28827308; involved in, IDA PMID:15501830; involved in, IDA PMID:28781080

ATP hydrolysis activity (molecular function, GO:0016887)
- soj (Sporulation initiation inhibitor protein Soj): enables, ISS

ATP:3'-cytidine-cytidine-tRNA adenylyltransferase activity (molecular function, GO:0052929)
- BH2881 (A-adding tRNA nucleotidyltransferase): enables, EXP PMID:16109934

CC tRNA cytidylyltransferase activity (molecular function, GO:0052927)
- BH1684 (CC-adding tRNA nucleotidyltransferase): enables, EXP PMID:16109934

D-xylulose reductase activity (molecular function, GO:0046526)
- gutB (Sorbitol dehydrogenase): enables, ISS

DNA endonuclease activity (molecular function, GO:0004520)
- cas2 (CRISPR-associated endonuclease Cas2): enables, IDA PMID:22942283

L-aspartate oxidase activity (molecular function, GO:0008734)
- nadB: enables, ISS

L-iditol 2-dehydrogenase (NAD+) activity (molecular function, GO:0003939)
- gutB: enables, ISS

L-ribulose-phosphate 4-epimerase activity (molecular function, GO:0008742)
- araD: enables, ISS

RNA endonuclease activity (molecular function, GO:0004521)
- BH0337: enables, IDA PMID:22841292

alpha-L-arabinofuranosidase activity (molecular function, GO:0046556)
- abfA: enables, ISS

biotin carboxylase activity (molecular function, GO:0004075)
- accC (Biotin carboxylase): enables, ISS

bis(5'-nucleosyl)-tetraphosphatase (symmetrical) activity (molecular function, GO:0008803)
- BH1327 (Bis(5'-nucleosyl)-tetraphosphatase, symmetrical): enables, ISS

cysteine desulfurase activity (molecular function, GO:0031071)
- nifS (Putative cysteine desulfurase NifS): enables, ISS

dCTP deaminase (dUMP-forming) activity (molecular function, GO:0033973)
- dcd (dCTP deaminase, dUMP-forming): enables, EXP PMID:25746996

glucan endo-1,3-beta-D-glucosidase activity (molecular function, GO:0042973)
- BH0236: enables, IDA PMID:15501830; enables, IDA PMID:28827308; enables, IDA PMID:28781080

glycerol kinase activity (molecular function, GO:0004370)
- glpK: enables, ISS

identical protein binding (molecular function, GO:0042802)
- BH2405 (Processing protease): enables, IPI with UniProtKB:Q9KA85 PMID:19913481

isocitrate lyase activity (molecular function, GO:0004451)
- aceA (Isocitrate lyase): enables, ISS

magnesium ion binding (molecular function, GO:0000287)
- cas2: enables, IDA PMID:22942283

nuclease activity (molecular function, GO:0004518)
- BH0337: enables, IDA PMID:24371266

oligosaccharide reducing-end xylanase activity (molecular function, GO:0033951)
- BH2105 (Reducing end xylose-releasing exo-oligoxylanase): enables, EXP PMID:15491996

phosphoenolpyruvate-protein phosphotransferase activity (molecular function, GO:0008965)
- ptsI (Phosphoenolpyruvate-protein phosphotransferase): enables, ISS

protein homodimerization activity (molecular function, GO:0042803)
- cas2: enables, IDA PMID:22942283

ribonucleoside triphosphate phosphatase activity (molecular function, GO:0017111)
- BH3256 (Probable inosine/xanthosine triphosphatase): enables, ISS

thiaminase activity (molecular function, GO:0050334)
- tenA (Aminopyrimidine aminohydrolase): enables, ISS

zinc ion binding (molecular function, GO:0008270)
- araD: enables, ISS
